RAD51 (recombinase RAD51)
Saccharomyces cerevisiae, TFLink, small- and large-scale evidence

Targets (8):
PCK1, TRM13, CDA2, SFC1, MLS1, MDH2, DCP2, REG2
